Phenotype: Copper beaten skull
Species: Homo sapiens
Database: Human Phenotype Ontology gene annotations
Description: Diffuse prominent gyral impressions on the inner table of skull vault said to resemble beaten copper.
Identifier: HP:0034271
Parent terms: is a Abnormal calvaria morphology

Genes with this phenotype in their diseases (2):
- CDC45 (cell division cycle 45): Meier-Gorlin syndrome 7 (OMIM:617063, 1/15)
- LTBP1 (latent transforming growth factor beta binding protein 1): cutis laxa, autosomal recessive, type 2E (OMIM:619451, 8/8)
